# Localized Scleroderma

Organism: Homo sapiens
Source: Harmonizome dataset DisGeNET Gene-Disease Associations
Set type: disease
Association: gene-disease associations curated from genetic association studies
Measurement: genetic association by data aggregation from genome-wide association and other genetic association studies

Genes (47):
ABL1 ACTB BCL2 BMP6 BNC2 BTG3 CCL11 CCL18 CCL19 CCL5 CCN2 CCR7 CD34 COL1A2 COMP CSF3 CXCL8 CXCL9 DCN DEFB103A DEFB103B FLI1 GATA3 GRN IFNA1
IFNA13 IFNB1 IFNG IL1A IL2 IL6 ITGAV ITGB5 LILRB1 LMNA LTBP4 MMP1 POSTN SELE SKOR1 SMAD7 SPARC STAT3 TGFB1 TNF TP53 VIM

Link: https://www.disgenet.org/browser/0/1/0/C0036420
